Organism: Homo sapiens
Source: DoRothEA
Confidence scale: A (highest, curated) to E (lowest, predicted from motifs or co-expression)

Confidence C, positive mode of regulation (55):
ALDH1A1, MITF, SOX2, MACF1, UNC5D, OLFM3, ARID5B, ESR1, MLIP, PDE4B, SYNE2, TMCO5A, HNF4G, EYS, DIAPH3, SOX5, ANK3, EIF3E, CSMD3, KIAA1217, RAPGEF4, GRIP1, UBR3, AKAP7, BNC2,
ITSN1, RAPGEF5, EXOC4, SPIDR, RAPGEF6, CADM1, DCDC1, ARAP2, CPED1, NRXN1, ROBO1, UNC13C, DNAH14, BLTP1, AK4, CHST9, TENM4, ACSS3, CCDC178, ARPP21, CACNA2D1, HMCN1, DYRK1A, BBX, IQGAP2,
EIF4G3, WWC2, IKZF2, PLEKHA5, MYLK

Transcription factor: ONECUT1 (one cut homeobox 1)
